microRNA set: Senp2
Species: Mus musculus
Database: miEAA, miRTarBase mature

microRNAs (1):
- mmu-miR-15a-5p
